Pathway: sphingosine and sphingosine-1-phosphate metabolism
Species: Mus musculus
Database: MouseCyc, ConsensusPathDB

Genes (9):
Acer1, Acer2, Asah1, Asah2, Ptgr1, Sgpl1, Sgpp1, Sphk1, Sphk2
